regulation of cell adhesion mediated by integrin
Homo sapiens, miEAA, miRPathDB GO Biological process mature

microRNAs (13):
hsa-miR-125a-5p, hsa-miR-145-5p, hsa-miR-29a-3p, hsa-miR-182-5p, hsa-miR-9-5p, hsa-miR-138-5p, hsa-miR-199a-5p, hsa-miR-23a-3p, hsa-miR-124-3p, hsa-miR-141-3p, hsa-miR-126-3p, hsa-miR-200a-3p, hsa-miR-619-3p
